WDR13 (Homo sapiens): relations recorded in curated interaction databases

WDR13 interacts with AFG1L (BioGRID) [PMID 35831314]; ATG9A (BioGRID) [PMID 34369648]; B3GAT3 (IntAct/BioGRID) [PMID 26186194, 28514442, 33961781]; BRWD3 (BioGRID) [PMID 31753913]; CDC37 (IntAct) [PMID 25036637]; CFB (BioGRID) [PMID 35831314]; DSCAM (IntAct) [PMID 35914814]; DSCR9 (IntAct) [PMID 35914814]; DYNLL1 (BioGRID) [PMID 33961781]; DYNLL2 (BioGRID) [PMID 33961781]; EPHA1 (IntAct/BioGRID) [PMID 28514442, 33961781]; ERG (IntAct) [PMID 35914814]; HNF4A (BIND) [PMID 14988562]; HNRNPL (BioGRID) [PMID 28611215]; KIF20A (BioGRID) [PMID 31586073]; MYC (BioGRID) [PMID 29467282]; NSUN6 (BioGRID) [PMID 35831314]; NTRK3 (BioGRID) [PMID 24034695]; RSPH1 (IntAct) [PMID 35914814]; SH2D3C (IntAct/BioGRID) [PMID 31980649]; TGFBR1 (BIND/HPRD) [PMID 15761153]; TRIM25 (BioGRID) [PMID 29117863]; TRIM67 (BioGRID) [PMID 36215168].